Leukocyte (WBC)
Therapeutic Target Database, clinical trial target

Synonyms: Human leukocyte

Drugs by highest clinical status
Phase 1: IPL 550,260 (modulator)
